Organism: Homo sapiens
Source: DisGeNET, all sources
Class: Disease or Syndrome

Score 0.3 or more (12):
- CACNA1F (calcium voltage-gated channel subunit alpha1 F)
- GNAT1 (G protein subunit alpha transducin 1)
- GNB3 (G protein subunit beta 3)
- GRM6 (glutamate metabotropic receptor 6)
- TRPM1 (transient receptor potential cation channel subfamily M member 1)
- PDE6B (phosphodiesterase 6B)
- RHO (rhodopsin)
- SAG (S-antigen visual arrestin)
- SLC24A1 (solute carrier family 24 member 1)
- NYX (nyctalopin)
- LRIT3 (leucine rich repeat, Ig-like and transmembrane domains 3)
- GPR179 (G protein-coupled receptor 179)

Disease: Night blindness, congenital stationary, type 1
UMLS: C3501847
